resistance to chemicals: decreased (Triton X-100)
Candida albicans SC5314, Candida Genome Database phenotype annotations

Parent terms: is a resistance to chemicals: decreased

Genes whose perturbation gives this phenotype (1):
- CAT1 (catalase A): null, homozygous diploid, classical genetics PMID:12906099
